Organism: Rattus norvegicus
Source: Gene Ontology annotations
Aspect: biological process
Evidence codes: IBA biological aspect of ancestor; IEA electronic annotation; ISO sequence orthology; ISS sequence or structural similarity

Genes annotated directly (7):
- Icam1 (intercellular adhesion molecule 1): involved in, IBA; ISO
- Icam2 (intercellular adhesion molecule 2): involved in, IBA
- Icam4 (intercellular adhesion molecule 4, Landsteiner-Wiener blood group): involved in, IBA; ISO
- Itga5 (integrin subunit alpha 5): acts upstream of or within, ISO
- L1cam (L1 cell adhesion molecule): acts upstream of or within, ISO
- Plpp3 (phospholipid phosphatase 3): involved in, ISS; ISO
- Vcam1 (vascular cell adhesion molecule 1): involved in, IBA; IEA; ISO

Genes annotated directly: involved in, IEA; ISO (8):
- Itgal (integrin subunit alpha L)
- Icam5 (intercellular adhesion molecule 5)
- Itgb3 (integrin subunit beta 3)
- Itgb2 (integrin subunit beta 2)
- Itgax (integrin subunit alpha X)
- Itga4 (integrin subunit alpha 4)
- Itga2b (integrin subunit alpha 2b)
- Itgam (integrin subunit alpha M)

Genes annotated directly: involved in, ISO (4):
- Adam9 (ADAM metallopeptidase domain 9)
- Itgad (integrin subunit alpha D)
- Itgb1 (integrin subunit beta 1)
- Npnt (nephronectin)

GO term: cell-cell adhesion mediated by integrin
The attachment of one cell to another cell via an integrin, a heterodimeric adhesion receptor formed by the non-covalent association of particular alpha and beta subunits.
Identifier: GO:0033631
Synonyms: cell-cell adhesion mediated by integrin complex
Parent terms: is a cell adhesion mediated by integrin; is a cell-cell adhesion
